Disease: Coffin-Lowry syndrome
Species: Homo sapiens
Database: Alliance of Genome Resources disease annotations
Description: A syndrome that is characterized by skeletal malformations, growth retardation, hearing deficit, paroxysmal movement disorders, and cognitive impairment in affected males and some carrier females, and has material basis in mutation in the RSK2 gene on chromosome Xp22.
Identifier: DOID:3783
Synonyms: CLS; Coffin syndrome; mental retardation with osteocartilaginous abnormalities
Parent terms: is a X-linked dominant disease; is a syndrome; is a X-Linked Intellectual Developmental Disorders
Evidence codes: IAGP association of genotype and phenotype; IEA electronic annotation

Associated genes (4):
- RPS6KA1 (ribosomal protein S6 kinase A1): implicated via orthology, IEA based on S6kII (Dme)
- RPS6KA2 (ribosomal protein S6 kinase A2): implicated via orthology, IEA based on S6kII (Dme)
- RPS6KA3 (ribosomal protein S6 kinase A3): implicated via orthology, IEA based on Rps6ka3 (Mmu), S6kII (Dme) | implicated, IAGP
- RPS6KA6 (ribosomal protein S6 kinase A6): implicated via orthology, IEA based on S6kII (Dme)
